# Idiopathic Hypereosinophilic Syndrome

Organism: Homo sapiens
Source: Enrichr library DisGeNET
Set type: genes associated with a disease
Resource: https://www.disgenet.org

Genes (31):
- ABL1 (ABL proto-oncogene 1, non-receptor tyrosine kinase)
- CCL3 (C-C motif chemokine ligand 3)
- CD52 (CD52 molecule)
- CEL (carboxyl ester lipase)
- ETV6 (ETS variant transcription factor 6)
- F3 (coagulation factor III, tissue factor)
- FGFR1 (fibroblast growth factor receptor 1)
- FIP1L1 (factor interacting with PAPOLA and CPSF1)
- IFNA1 (interferon alpha 1)
- IFNA13 (interferon alpha 13)
- IFNA2 (interferon alpha 2)
- IL13 (interleukin 13)
- IL17A (interleukin 17A)
- IL2 (interleukin 2)
- IL2RA (interleukin 2 receptor subunit alpha)
- IL5 (interleukin 5)
- IL9 (interleukin 9)
- ISG20 (interferon stimulated exonuclease gene 20)
- JAK2 (Janus kinase 2)
- KIT (KIT proto-oncogene, receptor tyrosine kinase)
- MPL (MPL proto-oncogene, thrombopoietin receptor)
- NOS1 (nitric oxide synthase 1)
- NOS2 (nitric oxide synthase 2)
- PDGFRA (platelet derived growth factor receptor alpha)
- PDGFRB (platelet derived growth factor receptor beta)
- RNASE2 (ribonuclease A family member 2)
- RRAGA (Ras related GTP binding A)
- RRBP1 (ribosome binding protein 1)
- TGFA (transforming growth factor alpha)
- TGFB1 (transforming growth factor beta 1)
- WT1 (WT1 transcription factor)
